microRNA set: Z83851.1
Species: Homo sapiens
Database: miEAA, NPInter mature

microRNAs (8):
- hsa-miR-330-3p
- hsa-miR-371a-3p
- hsa-miR-5688
- hsa-miR-320c
- hsa-miR-495-3p
- hsa-miR-4429
- hsa-miR-320d
- hsa-miR-320b
